# Slc2a10

Organism: Mus musculus
Source: miEAA, miRTarBase mature

microRNAs (3):
- mmu-miR-3076-3p
- mmu-miR-3470b
- mmu-miR-324-5p
